Organism: Homo sapiens
Source: DSigDB
Evidence: approved drug, PubChem bioassay activity

Targets (7):
- AHR (aryl hydrocarbon receptor): Potency 11.8832 uM
- TDP1 (tyrosyl-DNA phosphodiesterase 1): Potency 16.3601 uM; Potency 16.7889 uM; Potency 21.136 uM; Potency 23.1093 uM
- AR (androgen receptor): Potency 21.3138 uM; Potency 26.6032 uM
- SLC6A4 (solute carrier family 6 member 4)
- ADRB2 (adrenoceptor beta 2)
- GLP1R (glucagon like peptide 1 receptor): Potency 11.2202 uM
- SLC6A2 (solute carrier family 6 member 2)

Compound: DULOXETINE HYDROCHLORIDE
